LDC1267
Homo sapiens, Probes & Drugs

Targets (12):
- ABL1 (ABL proto-oncogene 1, non-receptor tyrosine kinase): cellular pActivity 6.81
- AURKA (aurora kinase A): biochemical pActivity 7.44
- AURKB (aurora kinase B): biochemical pActivity 7.44
- AXL (AXL receptor tyrosine kinase): inhibitor; biochemical pActivity 7.54; cellular pActivity 7.72
- CDK8 (cyclin dependent kinase 8): biochemical pActivity 5.5
- FER (FER tyrosine kinase): cellular pActivity 6.97
- LCK (LCK proto-oncogene, Src family tyrosine kinase): biochemical pActivity 7.29
- MAP2K5 (mitogen-activated protein kinase kinase 5): cellular pActivity 6.91
- MERTK (MER proto-oncogene, tyrosine kinase): inhibitor; biochemical pActivity 8.3
- MET (MET proto-oncogene, receptor tyrosine kinase): biochemical pActivity 7.46; cellular pActivity 7.89
- SRC (SRC proto-oncogene, non-receptor tyrosine kinase): biochemical pActivity 6.47; cellular pActivity 6.66
- TYRO3 (TYRO3 protein tyrosine kinase): inhibitor; biochemical pActivity 8.1
